# PMC9538974-JCB 202111137 TableS3.xlsx-AD16 EX527 Down Genes GO BP-Unnamed 46

Organism: Homo sapiens
Source: Enrichr library Rummagene signatures
Set type: gene sets mined from supplementary tables of open-access papers
Resource: https://rummagene.com/

Labelled down (18):
- APOB (apolipoprotein B)
- COL3A1 (collagen type III alpha 1 chain)
- COL5A1 (collagen type V alpha 1 chain)
- COL8A1 (collagen type VIII alpha 1 chain)
- CXCL12 (C-X-C motif chemokine ligand 12)
- DECR1 (2,4-dienoyl-CoA reductase 1)
- IGFBP5 (insulin like growth factor binding protein 5)
- ITGA6 (integrin subunit alpha 6)
- ITGA7 (integrin subunit alpha 7)
- LOXL3 (lysyl oxidase like 3)
- LRP4 (LDL receptor related protein 4)
- MMP7 (matrix metallopeptidase 7)
- MPC2 (mitochondrial pyruvate carrier 2)
- NGFR (nerve growth factor receptor)
- PHLDB1 (pleckstrin homology like domain family B member 1)
- RECK (reversion inducing cysteine rich protein with kazal motifs)
- SERPINF1 (serpin family F member 1)
- SUCLG1 (succinate-CoA ligase GDP/ADP-forming subunit alpha)

Study: PMC9538974
